Organism: Rattus norvegicus
Source: Rat Genome Database disease ontology annotations
Evidence codes: ISO sequence orthology

Genes annotated directly (2):
- Myh9 (myosin, heavy chain 9): ISO from ClinVar PMID:10973259
- Igfbp3 (insulin-like growth factor binding protein 3): treatment, ISO PMID:27738609

Disease: tonsillitis
An upper respiratory tract disease which is characterized by inflammation of the tonsils resulting from bacterial (Group A streptococcus) and viral (Epstein-Barr virus, adenovirus) infections. Symptoms include a severe sore throat, painful or difficult swallowing, coughing, headache, myalgia, fever and chills.
Identifier: DOID:10456
Synonyms: chronic tonsillitis; throat infection - tonsillitis; Tonsillitides
Parent terms: is a pharyngitis; is a upper respiratory tract disease
